# nemaline myopathy 5C

Organism: Caenorhabditis elegans
Source: Alliance of Genome Resources disease annotations
Evidence codes: IEA electronic annotation

A nemaline myopathy that has material basis in autosomal dominant inheritance of a homozygous or compound heterozygous mutation in the TNNT1 gene on chromosome 19q13.

Associated genes (4):
- tnt-3 (TropoNin T;Troponin T): implicated via orthology, IEA based on TNNT1 (Hsa)
- mup-2 (Troponin T): implicated via orthology, IEA based on TNNT1 (Hsa)
- tnt-4 (Troponin T, skeletal muscle): implicated via orthology, IEA based on TNNT1 (Hsa)
- tnt-2 (Troponin T): implicated via orthology, IEA based on TNNT1 (Hsa)

Identifier: DOID:0081375
Synonyms: NEM5C; NEMALINE MYOPATHY 5C, AUTOSOMAL DOMINANT
Parent terms: is a autosomal dominant disease; is a nemaline myopathy 5
